Organism: Mus musculus
Source: Gene Ontology annotations
Aspect: molecular function
Evidence codes: ISO sequence orthology

Genes annotated directly: enables, ISO (7):
Gstp2, Gstp1, Gsta1, Gsta3, Gstp3, Gsta5, Gsta2

GO term: dinitrosyl-iron complex binding
Binding to a dinitrosyl-iron complex. Nitric oxide (NO) is stored as dinitrosyl-iron complexes, which form spontaneously from Glutathione (GSH), S-nitrosoglutathione, and trace amounts of ferrous ions, or by reaction of iron-sulfur centers with NO.
Identifier: GO:0035731
Synonyms: dinitrosyl-diglutathionyl-iron complex binding; DNDGIC binding; DNIC binding
Parent terms: is a metal cluster binding
